Organism: Macaca mulatta
Source: Gene Ontology annotations
Aspect: biological process
Evidence codes: IEA electronic annotation

Genes annotated directly (3):
- ATF2 (activating transcription factor 2): involved in, IEA
- CASP6 (caspase 6): involved in, IEA
- GSN (gelsolin): involved in, IEA

GO term: hepatocyte apoptotic process
Any apoptotic process in a hepatocyte, the main structural component of the liver.
Identifier: GO:0097284
Parent terms: is a epithelial cell apoptotic process
